# Ro-4987655

Organism: Homo sapiens
Source: Probes & Drugs

Targets (4):
- MAP2K1 (mitogen-activated protein kinase kinase 1): inhibitor; biochemical pActivity 8.28; drug target
- MAP2K2 (mitogen-activated protein kinase kinase 2): biochemical pActivity 8.22
- MAP2K5 (mitogen-activated protein kinase kinase 5): biochemical pActivity 4.52
- MAPK1 (mitogen-activated protein kinase 1): biochemical pActivity 8.24
